# Hypophosphatemic Rickets, Autosomal Recessive, 2

Organism: Homo sapiens
Source: Rat Genome Database disease ontology annotations
Evidence codes: EXP inferred from experiment; IAGP association of genotype and phenotype

Genes annotated directly (1):
- ENPP1 (ectonucleotide pyrophosphatase/phosphodiesterase 1): EXP from CTD; IAGP from ClinVar; IAGP from ClinVar PMID:10480624; 10 more | susceptibility, IAGP from OMIM

Identifier: DOID:9001198
Synonyms: ARHR2
Parent terms: is a autosomal recessive hypophosphatemic rickets
